Organism: Homo sapiens
Source: Probes & Drugs

Targets (4):
- TNKS2 (tankyrase 2): inhibitor; biochemical pActivity 8.22
- TNKS (tankyrase): inhibitor; biochemical pActivity 7.81
- PARP2 (poly(ADP-ribose) polymerase 2): biochemical pActivity 4.5
- WNT3A (Wnt family member 3A): cellular pActivity 8.46

Compound: NVP-TNKS656
